GO term: pyruvate metabolic process
Species: Nakaseomyces glabratus CBS 138
Database: Gene Ontology annotations
Description: The chemical reactions and pathways involving pyruvate, 2-oxopropanoate.
Identifier: GO:0006090
Synonyms: pyruvate metabolism
Parent terms: is a monocarboxylic acid metabolic process
Child terms with annotated genes: glycolytic process (9); pyruvate biosynthetic process (1); pyruvate catabolic process (1)
Aspect: biological process
Evidence codes: IDA direct assay; IEA electronic annotation

Genes annotated directly (4):
- CAGL0J10186g: acts upstream of or within, IEA
- PDC1 (indolepyruvate decarboxylase 1): acts upstream of or within, IDA PMID:15625313
- PYC1 (PYC1): acts upstream of or within, IEA
- PYC2 (pyruvate carboxylase 2): acts upstream of or within, IEA

Further genes annotated to more specific terms (10):
GLK1, GND1, ADH2, TPI1, FBA1, CAGL0K11297g, PGI1, CAGL0I05698g, CAGL0K01705g, CAGL0E05610g
